Organism: Caenorhabditis elegans
Source: Alliance of Genome Resources curated wild-type expression

Genes expressed here (2):
- egl-18 (Putative transcription factor egl-18): (Nematoda Life Stage, in situ reporter) PMID:11532911
- elt-6 (Transcription factor elt-6): (Nematoda Life Stage, in situ reporter) PMID:11532911

Structure: ABalappppaap
embryonic cell
Identifier: WBbt:0006295
Parent terms: is a apoptotic cell; is a embryonic cell
